GO term: positive regulation of metanephric mesenchymal cell migration by platelet-derived growth factor receptor-beta signaling pathway
Species: Canis lupus familiaris
Database: Gene Ontology annotations
Description: Any process that increases the frequency, rate or extent of metanephric mesenchymal cell migration resulting from the platelet-derived growth factor receptor-beta signaling pathway.
Identifier: GO:0035793
Synonyms: positive regulation of metanephric mesenchymal cell migration by betaPDGF receptor signaling pathway; positive regulation of metanephric mesenchymal cell migration by PDGF receptor-beta signaling pathway; positive regulation of metanephric mesenchymal cell migration by PDGFR-beta signaling pathway; positive regulation of metanephric mesenchymal cell migration by platelet-derived growth factor receptor-beta signalling pathway
Parent terms: is a regulation of metanephric mesenchymal cell migration by platelet-derived growth factor receptor-beta signaling pathway; is a positive regulation of metanephric mesenchymal cell migration
Aspect: biological process
Evidence codes: IEA electronic annotation; ISS sequence or structural similarity

Genes annotated directly (2):
- PDGFB (platelet derived growth factor subunit B): involved in, ISS
- PDGFRB (platelet derived growth factor receptor beta): involved in, IEA
